Organism: Schizosaccharomyces pombe
Source: Gene Ontology annotations
Aspect: biological process
Evidence codes: IEA electronic annotation; IMP mutant phenotype

Genes annotated directly (1):
- vsb1 (sulfate transporter): involved in, IMP PMID:35289847; IEA

Further genes annotated to more specific terms (4):
avt5, fnx1, fnx2, vba2

GO term: basic amino acid transmembrane import into vacuole
The directed movement of basic amino acids into the vacuole across the vacuolar membrane.
Identifier: GO:0034490
Parent terms: is a amino acid transmembrane import into vacuole; is a basic amino acid transmembrane transport
Child terms with annotated genes: L-histidine transmembrane import into vacuole (2); L-lysine transmembrane import into vacuole (4); L-arginine transmembrane import into vacuole (2)
